Organism: Homo sapiens
Source: ChEA3, GTEx co-expression library
Content: the 300 genes whose expression follows the factor's most closely across GTEx samples

Co-expressed genes (300):
HOXA3, HOXA4, HOXB3, TGFB1I1, HOXB2, HOXB4, KCNMB1, LMOD1, MRGPRF, RBPMS, MYL6, SMTN, CALD1, LPP, KANK2, WWTR1, PPP1R12A, PDE5A, ILK, MYLK, TEAD3, PDZRN3, GPC4, PDLIM7, STON1,
TLN1, RRAS, ANTXR2, FOXP1, LIMS2, ACTN1, MARVELD1, RAP1A, MSRB3, SORBS1, SETD1B, MYH11, KCNQ4, PARVA, MRGPRF-AS1, PGM5, ARHGAP10, ITGA1, MYL9, FERMT2, ADH5, BMPR1A, VCL, SELENOM, CCDC102A,
DHX35, SRF, TTC23, TSPAN2, UNC45A, METTL24, CNN1, ATL3, PALLD, TES, MYOCD, PPP1CB, SYNM, PRUNE2, FGL2, CSPG4, BTC, IRAG1, PCDH7, SPEG, CPXM2, KLHL42, KCNMA1, FLNA, EML1,
HOTAIRM1, PCSK7, SOD3, FOXF2, PPP1R12B, DPYSL3, PKD2, CSRP1, CAVIN1, TNRC18, C1QTNF7, FOXF1, SEPTIN10, LZTS2, SYDE1, NRP2, TNFSF12, DORIP1, FENDRR, ABL1, COL4A5, LINC00857, ADAMTSL3, DIXDC1, TMEM109,
SERTAD4-AS1, SLMAP, PPP1R14A, FOXP2, TOR1AIP1, WDR1, TPM2, HS1BP3, MEIS1, ANKS1A, EOGT, CRTAP, SH3BGRL, LDLRAD2, MYO1C, TNS1, BAG2, KCTD10, CORO1C, ANGPTL1, FBXL22, EMILIN1, HEPH, SCMH1, OSBPL5,
RASSF3, ANO6, MANBAL, SMOC2, MOB2, NET1, MAMDC2, DCHS1, EHBP1L1, RTL8B, ZNF503, SPOP, S1PR3, CHMP3, ESYT2, SEMA3A, RSU1, COL4A2, NIBAN1, TBC1D1, AOC3, TRIOBP, HAND2, ADARB1, HSPG2,
FBXL12, ALDH1B1, UBE2Q2, OSR1, TACR2, PDZRN4, COL4A6, PRICKLE2, CACNA1H, NTN1, RAB34, REEP3, DIAPH2, ARHGEF25, EHD2, SNX9, KIF7, PRDM11, SYNPO2, RAB23, YAP1, PTGIS, LRRFIP1, TCF7L1, JPH2,
ROR2, DSTN, CC2D2A, ATP2B4, SVIL, MBNL1, COL8A2, PRDM6, HMG20B, TWSG1, SMARCE1, HMCN1, DENND2B, ADAM33, STON1-GTF2A1L, PLEKHO1, GTF2A1L, CRTC3, NKX6-1, HAND2-AS1, RSPO3, ROCK1, MBNL1-AS1, LBR, MLST8,
CCDC107, SEMA3E, DNAJC13, NT5DC3, SNX33, SIX5, ABCC1, MYADM, SYDE2, RTL3, CLIC4, NKD1, MAF1, KIAA0319L, UBE2O, NR1H2, TACC1, CZIB, ADAMTS9-AS2, ACTG2, NSMCE4A, ATF4, RNF216-IT1, IL13RA1, CNTNAP3B,
SETBP1, EPHA7, TPCN2, AAR2, ZNF219, PHF19, VEZF1, FAM20B, ARHGEF26, ESD, ACTA2-AS1, HOXB5, TMEM252, PGM5P4-AS1, PLA2G2C, TAGLN, ITGA9, GPR20, PDLIM4, A2M-AS1, CD151, GUCY1A1, GAB1, JAM3, MUS81,
EIPR1, DMPK, CCDC69, CHRAC1, DIP2C, ACTN4, BOC, TUBB6, COPZ2, PID1, FILIP1L, ITGA8, AOPEP, FBXO30, TMEM200B, CTF1, LAMA5, LINC01695, SUN2, SIRT3, WWC3, ZEB1, INAFM2, DDR2, NPR1,
WASF2, AFAP1, PRKG1, DVL3, PBX1, VPS29, DCP1B, RASL12, COL6A2, ARMC9, MAFK, COMMD6, TEAD2, TRAF5, BMP3, GLP2R, ATF7, SLC29A1, SNU13, SACK1D, EVC2, GULP1, ADAMTSL4, KATNB1, LINC02269

Transcription factor: HOXA2 (homeobox A2)
